# autosomal recessive nonsyndromic deafness 100

Organism: Saccharomyces cerevisiae S288C
Source: Alliance of Genome Resources disease annotations
Evidence codes: IEA electronic annotation

An autosomal recessive nonsyndromic deafness characterized by prelingual onset of profound sensorineural deafness without vestibular involvement that has material basis in homozygous or compound heterozygous mutation in the PPIP5K2 gene on chromosome 5q21.1.

Associated genes (1):
- VIP1 (inositol polyphosphate kinase VIP1): implicated via orthology, IEA based on PPIP5K2 (Hsa)

Identifier: DOID:0111638
Synonyms: autosomal recessive deafness 100; DFNB100; HEARING LOSS, AUTOSOMAL RECESSIVE 100; PPIP5K2-RELATED CONDITION
Parent terms: is a autosomal recessive nonsyndromic deafness
